SUV39H1 (Homo sapiens): relations recorded in curated interaction databases

SUV39H1 interacts with ABRAXAS2 (IntAct/BioGRID) [PMID 28514442, 33961781]; AHR (BioGRID) [PMID 31676321]; AKAP5 (IntAct/BioGRID) [PMID 26496610]; ARMT1 (BioGRID) [PMID 33961781]; ATE1 (IntAct/BioGRID) [PMID 23455924]; ATF1 (BioGRID) [PMID 23455924]; ATF3 (IntAct/BioGRID) [PMID 23455924]; ATF7IP (IntAct/BioGRID) [PMID 28514442, 33961781]; ATN1 (IntAct) [PMID 32814053]; ATP6V1B1 (IntAct/BioGRID) [PMID 23455924]; BAHD1 (IntAct/BioGRID) [PMID 23455924]; BCL11B (IntAct/BioGRID/HPRD) [PMID 17245431]; BRINP1 (BioGRID) [PMID 19218236]; C4orf17 (IntAct/BioGRID) [PMID 23455924]; C8orf74 (IntAct/BioGRID) [PMID 23455924]; CABIN1 (BioGRID) [PMID 17172641]; CBX1 (IntAct/BioGRID/HPRD) [PMID 10202156, 26496610, 27705803, 32296183, 33961781]; CBX3 (IntAct/BioGRID) [PMID 24981860, 27705803, 32296183, 33961781]; CBX4 (IntAct/BioGRID) [PMID 12101246, 22078878]; CBX5 (IntAct/DIP/BioGRID/HPRD) [PMID 12565857, 12711603, 16189514, 20562864, 24927542, 24981860 and 7 more]; CCAR2 (BioGRID) [PMID 24126058]; CCT2 (IntAct/BioGRID) [PMID 27705803]; CCT3 (IntAct/BioGRID) [PMID 27705803]; CCT4 (IntAct/BioGRID) [PMID 27705803]; CCT5 (IntAct/BioGRID) [PMID 27705803].
SUV39H1 interacts with CCT6A (IntAct/BioGRID) [PMID 27705803]; CCT7 (IntAct/BioGRID) [PMID 27705803]; CCT8 (IntAct/BioGRID) [PMID 27705803]; CDC23 (IntAct/BioGRID) [PMID 23455924]; CDC73 (BioGRID) [PMID 21726809]; CDCA4 (IntAct/BioGRID) [PMID 23455924]; CDCA7L (IntAct/BioGRID) [PMID 23455924]; CEP70 (IntAct/BioGRID) [PMID 25416956]; CFAP100 (IntAct/BioGRID) [PMID 23455924]; CHD4 (IntAct/BioGRID) [PMID 27705803]; CIT (BioGRID) [PMID 31586073]; CLK3 (IntAct/BioGRID) [PMID 23455924]; CRBN (IntAct/BioGRID) [PMID 23455924]; CREBBP (HPRD) [PMID 11252719]; CRELD2 (IntAct/BioGRID) [PMID 23455924]; CTNNB1 (BioGRID) [PMID 21726809]; CTPS2 (BioGRID) [PMID 33961781]; CUL4B (BioGRID) [PMID 24292684, 33357448]; DAW1 (IntAct/BioGRID) [PMID 24981860]; DAXX (IntAct/BioGRID) [PMID 26340527, 26496610]; DBF4B (IntAct/BioGRID) [PMID 23455924]; DCAF8 (IntAct/BioGRID) [PMID 23455924]; DCPS (BioGRID) [PMID 29478914]; DDB1 (BioGRID) [PMID 24292684, 33357448]; DDI2 (IntAct/BioGRID) [PMID 28514442, 33961781].
SUV39H1 interacts with DNMT1 (BioGRID/HPRD) [PMID 7760804, 12711675, 17085482]; DNMT3A (BioGRID/HPRD) [PMID 12711675]; DNMT3B (BioGRID/HPRD) [PMID 15120635]; DVL3 (IntAct/BioGRID) [PMID 32296183]; E2F5 (HPRD) [PMID 7760804, 12789259]; EHMT1 (IntAct/DIP/BioGRID) [PMID 21430779, 33961781]; EHMT2 (IntAct/DIP/BioGRID) [PMID 21430779, 28514442]; ELOF1 (IntAct/BioGRID) [PMID 23455924]; ENKD1 (IntAct/BioGRID) [PMID 28514442, 33961781]; EP300 (HPRD) [PMID 11252719, 12789259]; ESCO1 (BioGRID) [PMID 20331966]; ESCO2 (BioGRID) [PMID 18501190]; ESR1 (BioGRID) [PMID 24101509]; EZH2 (IntAct/BioGRID) [PMID 23455924]; FAM83D (BioGRID) [PMID 36129980]; FBXO44 (BioGRID) [PMID 33357448]; FGD5 (IntAct/BioGRID) [PMID 23455924]; FOXP3 (BioGRID) [PMID 34593639]; FOXR2 (IntAct/BioGRID) [PMID 23455924]; FRMD6 (IntAct/BioGRID) [PMID 23455924]; FTL (BioGRID) [PMID 33961781]; FUS (IntAct/BioGRID) [PMID 23455924]; FYN (IntAct/BioGRID) [PMID 23455924]; GFI1B (BioGRID) [PMID 16688220]; GOLGA6L9 (IntAct/BioGRID) [PMID 32296183].
SUV39H1 interacts with GPATCH2L (IntAct/BioGRID) [PMID 23455924]; GTF2H2C (IntAct/BioGRID) [PMID 23455924]; GTF2H2C_2 (IntAct/BioGRID) [PMID 23455924]; GTPBP2 (IntAct/BioGRID) [PMID 23455924]; H2AC20 (BioGRID) [PMID 33961781]; H2AC21 (BioGRID) [PMID 33961781]; H2BC12 (BioGRID) [PMID 36129980]; H3-3A (IntAct/BioGRID) [PMID 17172641, 18485871, 36089195]; H3-3B (IntAct/BioGRID) [PMID 17172641, 18485871, 36089195]; H3-4 (HPRD) [PMID 16858404]; H3-5 (IntAct/BioGRID) [PMID 23455924]; H3-7 (BioGRID) [PMID 33961781]; H3C1 (IntAct/BioGRID/HPRD) [PMID 10949293, 11242053, 16409643, 16449642, 16858404, 33691908 and 1 more]; H3C10 (IntAct/BioGRID/HPRD) [PMID 10949293, 11242053, 16409643, 16449642, 16858404, 33691908 and 1 more]; H3C11 (IntAct/BioGRID/HPRD) [PMID 10949293, 11242053, 16409643, 16449642, 16858404, 33691908 and 1 more]; H3C12 (IntAct/BioGRID/HPRD) [PMID 10949293, 11242053, 16409643, 16449642, 16858404, 33691908 and 1 more]; H3C13 (IntAct/BioGRID) [PMID 14985713, 18485871]; H3C14 (IntAct/BioGRID) [PMID 14985713, 18485871]; H3C15 (IntAct/BioGRID) [PMID 14985713, 18485871]; H3C2 (IntAct/BioGRID/HPRD) [PMID 10949293, 11242053, 16409643, 16449642, 16858404, 33691908 and 1 more]; H3C3 (IntAct/BioGRID/HPRD) [PMID 10949293, 11242053, 16409643, 16449642, 16858404, 33691908 and 1 more]; H3C4 (IntAct/BioGRID/HPRD) [PMID 10949293, 11242053, 16409643, 16449642, 16858404, 33691908 and 1 more]; H3C6 (IntAct/BioGRID/HPRD) [PMID 10949293, 11242053, 16409643, 16449642, 16858404, 33691908 and 1 more]; H3C7 (IntAct/BioGRID/HPRD) [PMID 10949293, 11242053, 16409643, 16449642, 16858404, 33691908 and 1 more]; H3C8 (IntAct/BioGRID/HPRD) [PMID 10949293, 11242053, 16409643, 16449642, 16858404, 33691908 and 1 more].
SUV39H1 interacts with HDAC1 (IntAct/BioGRID/HPRD) [PMID 7760804, 11788710, 12711603, 12789259]; HDAC2 (IntAct/BioGRID/HPRD) [PMID 11788710, 12711603]; HDAC3 (BioGRID/HPRD) [PMID 11788710]; HDAC4 (BioGRID) [PMID 12242305]; HDAC5 (BioGRID/HPRD) [PMID 12242305]; HDLBP (BioGRID) [PMID 18648073]; HERC2 (BioGRID) [PMID 36129980]; HMGN5 (BioGRID) [PMID 35271311]; HOOK2 (IntAct/BioGRID) [PMID 21516116, 25416956, 32296183]; HOXA1 (IntAct/BioGRID) [PMID 23455924]; HOXC4 (IntAct/BioGRID) [PMID 23455924]; ID1 (IntAct/BioGRID) [PMID 23455924]; ID2 (IntAct/BioGRID) [PMID 23455924]; IGFBP4 (IntAct/BioGRID) [PMID 23455924]; IL16 (IntAct/BioGRID) [PMID 23455924]; ING4 (IntAct/BioGRID) [PMID 23455924]; INTS2 (IntAct/BioGRID) [PMID 23455924]; KDM1A (IntAct/BioGRID) [PMID 23455924]; KIF11 (IntAct/BioGRID) [PMID 26496610]; KLF15 (IntAct/BioGRID) [PMID 23455924]; KLHDC3 (BioGRID) [PMID 33961781]; KLHDC4 (IntAct/BioGRID) [PMID 23455924]; KLHL20 (IntAct/BioGRID) [PMID 23455924]; KLK6 (IntAct) [PMID 32814053]; KRT31 (BioGRID) [PMID 34133714].
SUV39H1 interacts with KRTAP10-7 (IntAct/BioGRID) [PMID 25416956, 32296183]; KRTAP10-8 (IntAct/BioGRID) [PMID 32296183]; L3MBTL2 (IntAct/BioGRID) [PMID 24981860]; LDHAL6B (IntAct/BioGRID) [PMID 23455924]; LENG8 (IntAct/BioGRID) [PMID 23455924]; LHX8 (IntAct/BioGRID) [PMID 23455924]; LINC02875 (IntAct/BioGRID) [PMID 23455924]; LNX1 (IntAct/BioGRID) [PMID 23455924]; LOXL4 (IntAct/BioGRID) [PMID 23455924]; LZTS2 (IntAct/BioGRID) [PMID 25416956, 32296183]; MACROH2A1 (BioGRID) [PMID 33961781]; MAGEC1 (IntAct/BioGRID) [PMID 28514442, 33961781]; MALT1 (IntAct/BioGRID) [PMID 23455924]; MAX (BIND) [PMID 12808131]; MBD1 (IntAct/BioGRID/HPRD) [PMID 12711603]; MBD4 (IntAct/BioGRID) [PMID 23455924]; MCM3 (BioGRID) [PMID 29955894]; MCM6 (BioGRID) [PMID 29955894]; MCMBP (IntAct/BioGRID) [PMID 28514442, 33961781]; MCRS1 (IntAct/BioGRID) [PMID 23455924]; MDM2 (BioGRID) [PMID 20588255, 26971997, 33691908]; MECOM (BioGRID) [PMID 18619962, 18655152, 23858473]; MECP2 (BioGRID) [PMID 12399542]; MGA (IntAct/BioGRID) [PMID 27705803]; MID1IP1 (IntAct/BioGRID) [PMID 28514442, 33961781].
SUV39H1 interacts with MRPS26 (IntAct/BioGRID) [PMID 24981860]; MSANTD3 (IntAct/BioGRID) [PMID 23455924]; MTF2 (IntAct/BioGRID) [PMID 23455924]; MTO1 (IntAct/BioGRID) [PMID 23455924]; MYC (IntAct/BioGRID) [PMID 27705803]; MYOD1 (BioGRID/HPRD) [PMID 16858404]; NFATC2 (BioGRID) [PMID 22079596]; NPM1 (BioGRID) [PMID 16449642]; NR1H2 (IntAct/BioGRID) [PMID 23455924]; NR1H3 (IntAct/BioGRID) [PMID 23455924]; NUMA1 (BioGRID) [PMID 35271311]; ODAD3 (IntAct/BioGRID) [PMID 23455924]; OPA3 (IntAct/BioGRID) [PMID 23455924]; PA2G4 (BioGRID) [PMID 33691908]; PADI6 (IntAct/BioGRID) [PMID 32296183]; PARP2 (BioGRID) [PMID 33961781]; PDCL (IntAct/BioGRID) [PMID 28514442]; PHC2 (BioGRID) [PMID 36129980]; PHF19 (IntAct/BioGRID) [PMID 23455924]; PIPSL (BioGRID) [PMID 33961781]; PML (IntAct/BioGRID/HPRD) [PMID 16449642]; PNKP (IntAct/BioGRID) [PMID 23455924]; PPP1R16A (IntAct/BioGRID) [PMID 32296183]; PRAM1 (BioGRID) [PMID 16449642]; PRIM2 (IntAct/BioGRID) [PMID 23455924].
SUV39H1 interacts with PRMT6 (IntAct/BioGRID) [PMID 23455924]; PSMC1 (IntAct/BioGRID) [PMID 23455924]; RAD23A (IntAct) [PMID 32814053]; RARA (BioGRID/HPRD) [PMID 16449642]; RASSF1 (IntAct/BioGRID) [PMID 23455924]; RASSF2 (IntAct/BioGRID) [PMID 23455924]; RB1 (BioGRID/HPRD) [PMID 11484059, 11533237]; RBBP4 (BioGRID/HPRD) [PMID 11788710]; RBBP7 (BioGRID/HPRD) [PMID 11788710]; RBL1 (BioGRID/HPRD) [PMID 12588981]; RBL2 (BioGRID/HPRD) [PMID 7760804, 12588981, 12789259]; RBX1 (BioGRID) [PMID 24292684]; RIN3 (IntAct/BioGRID) [PMID 25814554]; RRP8 (IntAct/BioGRID/HPRD) [PMID 18485871]; RSPO2 (IntAct/BioGRID) [PMID 23455924]; RUNX1 (BioGRID/HPRD) [PMID 12917624, 16652147]; RUNX2 (BioGRID) [PMID 22537242]; RUNX3 (BioGRID) [PMID 16652147]; RUVBL2 (BioGRID) [PMID 20603076]; S100A4 (IntAct/BioGRID) [PMID 26496610]; SATB2 (BioGRID) [PMID 36129980]; SBF1 (BioGRID/HPRD) [PMID 10848615]; SCGB2A1 (IntAct/BioGRID) [PMID 27705803]; SERPINH1 (IntAct) [PMID 32814053]; SETDB1 (IntAct/DIP/BioGRID) [PMID 21430779, 28514442, 33961781].
SUV39H1 interacts with SIRT1 (IntAct/DIP/BioGRID/HPRD) [PMID 18004385, 18485871, 19218236]; SLFN12 (IntAct/BioGRID) [PMID 23455924]; SMAD1 (HPRD) [PMID 15107829]; SMAD3 (BioGRID) [PMID 21862595]; SMAD5 (BioGRID/HPRD) [PMID 15107829]; SMARCD1 (BioGRID) [PMID 36129980]; SPATA24 (IntAct/BioGRID) [PMID 23455924]; SPRED1 (IntAct/BioGRID) [PMID 23455924]; SPSB1 (IntAct/BioGRID) [PMID 23455924]; SRGAP3 (IntAct/BioGRID) [PMID 23455924]; STK3 (BioGRID) [PMID 36129980]; STX11 (IntAct/BioGRID) [PMID 23455924]; STX19 (IntAct/BioGRID) [PMID 23455924]; SUPT6H (BioGRID) [PMID 36129980]; TAF1 (BIND) [PMID 12808131]; TAL1 (BioGRID) [PMID 15677454]; TCP1 (IntAct/BioGRID) [PMID 27705803]; TEKT4 (IntAct/BioGRID) [PMID 32296183]; TEX35 (IntAct/BioGRID) [PMID 23455924]; TGFBR2 (IntAct) [PMID 32814053]; THRA (BioGRID) [PMID 12138181]; TMEM11 (IntAct/BioGRID) [PMID 23455924]; TMPO (DIP) [PMID 25931448]; TNFAIP1 (IntAct/BioGRID) [PMID 23455924]; TNS2 (IntAct/BioGRID) [PMID 25814554].
SUV39H1 interacts with TOPBP1 (BioGRID) [PMID 36129980]; TP53 (HPRD) [PMID 16449642]; TPX2 (BioGRID) [PMID 36129980]; TRIM28 (BioGRID) [PMID 24927542]; TRIM41 (IntAct/BioGRID) [PMID 32296183]; U2AF1 (IntAct/BioGRID) [PMID 23455924]; UHRF1 (BioGRID) [PMID 22330138]; USP24 (IntAct/BioGRID) [PMID 28514442, 33961781]; USP34 (IntAct/BioGRID) [PMID 28514442, 33961781]; USP7 (BioGRID) [PMID 26971997]; USP9X (IntAct/BioGRID) [PMID 28514442, 33961781]; WDFY3 (IntAct/BioGRID) [PMID 23455924]; WIZ (IntAct/BioGRID) [PMID 23455924]; WRN (IntAct/DIP) [PMID 25931448]; ZBTB2 (IntAct/BioGRID) [PMID 32296183]; ZBTB24 (IntAct/BioGRID) [PMID 23455924]; ZCCHC17 (IntAct/BioGRID) [PMID 23455924]; ZKSCAN5 (IntAct/BioGRID) [PMID 23455924]; ZNF165 (IntAct/BioGRID) [PMID 23455924]; ZNF292 (IntAct/BioGRID) [PMID 27705803]; ZNF417 (IntAct/BioGRID) [PMID 32296183]; ZNF436 (IntAct/BioGRID) [PMID 23455924]; ZNF438 (IntAct/BioGRID) [PMID 32296183]; ZNF451 (IntAct/BioGRID) [PMID 23455924]; ZNF557 (BioGRID) [PMID 23455924].
SUV39H1 interacts with ZNF57 (IntAct) [PMID 23455924]; ZNF581 (BioGRID) [PMID 23455924]; ZNF644 (IntAct/BioGRID) [PMID 28514442, 33961781]; ZNF649 (IntAct/BioGRID) [PMID 23455924]; ZNF670 (IntAct/BioGRID) [PMID 23455924]; ZNF829 (IntAct/BioGRID) [PMID 23455924]; ZRANB1 (IntAct/BioGRID) [PMID 32296183]; ZSCAN9 (IntAct/BioGRID) [PMID 23455924].
SUV39H1 is in a complex with CBX5 (CORUM) [PMID 12711603]; DNMT1 (CORUM) [PMID 12789259]; E2F4 (CORUM) [PMID 12789259]; E2F5 (CORUM) [PMID 12789259]; EP300 (CORUM) [PMID 12789259]; HDAC1 (CORUM) [PMID 12789259]; MBD1 (CORUM) [PMID 12711603]; RBL2 (CORUM) [PMID 12789259]; RRP8 (IntAct) [PMID 14681455, 21471221]; SIRT1 (IntAct) [PMID 14681455, 21471221].